Organism: Homo sapiens
Source: Enrichr library Jensen TISSUES
Set type: genes or proteins expressed in a tissue or cell type
Resource: http://tissues.jensenlab.org/

Genes (30):
- AAAS (aladin WD repeat nucleoporin)
- ACE (angiotensin I converting enzyme)
- ALB (albumin)
- APOE (apolipoprotein E)
- CCL2 (C-C motif chemokine ligand 2)
- CD68 (CD68 molecule)
- CRP (C-reactive protein)
- CYBA (cytochrome b-245 alpha chain)
- EDN1 (endothelin 1)
- ELN (elastin)
- GJA4 (gap junction protein alpha 4)
- GJA5 (gap junction protein alpha 5)
- IL1B (interleukin 1 beta)
- IL6 (interleukin 6)
- INS (insulin)
- KANTR (KANTR integral membrane protein)
- KNG1 (kininogen 1)
- MMP2 (matrix metallopeptidase 2)
- MMP9 (matrix metallopeptidase 9)
- NOS3 (nitric oxide synthase 3)
- NOX1 (NADPH oxidase 1)
- NOX4 (NADPH oxidase 4)
- OLR1 (oxidized low density lipoprotein receptor 1)
- PLAT (plasminogen activator, tissue type)
- PPARG (peroxisome proliferator activated receptor gamma)
- REN (renin)
- SERPINC1 (serpin family C member 1)
- SOD3 (superoxide dismutase 3)
- TGFB1 (transforming growth factor beta 1)
- WDTC1 (WD and tetratricopeptide repeats 1)

Gene list: Blood_vessel_wall
